Organism: Homo sapiens
Source: DSigDB
Evidence: approved drug, PubChem bioassay activity

Targets (1):
- TDP1 (tyrosyl-DNA phosphodiesterase 1): Potency 11.3743 uM

Compound: Meclocycline sulfosalicylate
